GO term: positive regulation of microglial cell migration
Species: Sus scrofa
Database: Gene Ontology annotations
Description: Any process that activates or increases the frequency, rate or extent of microglial cell migration.
Identifier: GO:1904141
Synonyms: up regulation of microglial cell migration; up-regulation of microglial cell migration; upregulation of microglial cell migration
Parent terms: is a positive regulation of glial cell migration; is a regulation of microglial cell migration; is a positive regulation of macrophage migration
Regulates: positively regulates microglial cell migration
Aspect: biological process
Evidence codes: IEA electronic annotation

Genes annotated directly (2):
- TREM2 (triggering receptor expressed on myeloid cells 2): involved in, IEA
- CSF1 (colony stimulating factor 1): involved in, IEA
